transferrin transport
Macaca mulatta, Gene Ontology annotations

The directed movement of transferrin into, out of or within a cell, or between cells, by means of some agent such as a transporter or pore.

Identifier: GO:0033572
Synonyms: melanotransferrin transport
Parent terms: is a iron ion transport; is a protein transport
Aspect: biological process
Evidence codes: IBA biological aspect of ancestor; IEA electronic annotation

Genes annotated directly (1):
- REP15 (RAB15 effector protein): involved in, IBA; IEA

Genes annotated directly: involved in, IEA (9):
LMTK2, HFE, RAB11B, ARHGAP1, CLTC, TFRC, DNM2, TFR2, B2M
